PD232941
Homo sapiens, Probes & Drugs

Targets (10):
- ALDH1A1 (aldehyde dehydrogenase 1 family member A1): biochemical pActivity 4.95
- CYP1A2 (cytochrome P450 family 1 subfamily A member 2): biochemical pActivity 4.75
- CYP2C19 (cytochrome P450 family 2 subfamily C member 19): biochemical pActivity 5.1
- CYP3A4 (cytochrome P450 family 3 subfamily A member 4): biochemical pActivity 4.95
- GAA (alpha glucosidase): biochemical pActivity 5.05
- KMT2A (lysine methyltransferase 2A): biochemical pActivity 5.7
- MAPT (microtubule associated protein tau): biochemical pActivity 4.9
- MCL1 (MCL1 apoptosis regulator, BCL2 family member): biochemical pActivity 6.07
- MEN1 (menin 1): biochemical pActivity 5.7
- TP53 (tumor protein p53): biochemical pActivity 5.4
